microRNA set: voltage-gated calcium channel activity involved in cardiac muscle cell action potential
Species: Homo sapiens
Database: miEAA, miRPathDB GO Molecular function mature

microRNAs (1):
- hsa-miR-4755-5p
